# MTF2 (metal response element binding transcription factor 2)

Organism: Homo sapiens
Source: ChEA3 tissue library, endocrine glands
Content: genes co-expressed with the factor in samples of this tissue

Co-expressed genes (300):
RP11-392P7.1, RP11-365F18.1, TMEM126A, RP11-464D20.2, RPL37P23, BTF3L4, EXTL2, AC104306.1, RPL5P11, GAPDHP67, RIOK2, RP11-275I14.2, BRIX1, LSG1, RPL24P8, RP4-612B18.1, ATP5MGL, EEF1GP5, RP11-133K1.1, RP1-228P16.1, RPS13P2, RP11-809N15.3, CCDC81, AC009414.1, DPM1,
CTC-550B14.1, RPL21P123, SNRPC, RPL7P13, RPL23AP61, RP11-360D2.2, CTC-505O3.1, RP11-302I18.1, CTD-2090I13.3, SLC25A21, OR8S1, PLAC1, CTC-448F2.3, RP11-219G10.1, SLF1, HHLA2, TOMM5, RPL21P40, RPL21P75, KANSL2, RP11-140L24.3, AC007906.1, SPDYE5, ENY2, AC092798.2,
RP11-217O12.1, RAD1, RP11-234N17.1, POU5F1B, AQP11, AGBL4, RPL23AP3, HYAL4, KB-1090H4.2, BMS1P8, AC007041.2, RPL36AP13, RP11-405A12.1, BFAR, MCF2, HMGN2P32, TSLIG2, RP4-612B15.2, RP3-522P13.1, RPL31P1, RP11-170M17.2, NDST3, HSPA8P9, ZBED11, H3P44,
RP11-400K9.1, CNTRL, RPL31P49, RP11-159F24.2, ECD, MPHOSPH10, RP11-295P9.2, AP000354.2, CSPP1, RP11-126D17.1, CYP4F3, RPSAP46, CNTNAP3, TMEM41A, MIS18BP1, RFC4, RP11-162A23.5, RP11-99A14.1, AF111168.1, RP11-440K22.1, RP11-177A2.5, AC073551.1, SKA2, SUB1, RP11-561B11.1,
BCHE, ZNF235, RPL7P7, AC004692.5, ABHD12B, PSMD6, SLC28A2, PPIAP6, RP3-347M6.1, ZNF221, RNF139, GPN3, RP11-345P4.6, RNF138, GAPDHP24, CKS2, RPL21P4, RP5-1198O20.5, GNPDA2, STAG3L4, AC002310.17, RPL9P32, PRSS40A, SNRPFP1, RPL6P8,
RPL5P34, RPL39P5, MRPL32, LDHAL6CP, RPL7P33, TAF1L, GLYATL2, RPL23AP96, RPS6P22, RP5-988G15.1, RP11-428G5.7, RNF216P1, RP11-849F2.10, RP11-347C18.1, CTD-2521M24.13, PTMAP8, RAET1E, EIF1B, PFDN4, RP11-429P3.2, TSEN2, THOC1, RP1-146I3.1, RSPRY1, MAD2L1BP,
DYNLT2B, RP11-545E8.1, DACH1, RP11-85G20.1, RPL21P42, ZNF567, POLQ, RP11-48B14.1, NOL8, RP11-83M16.3, OR6R2P, RPS10P16, DMBT1L1, CETN3, RP1-22N22.1, TMEM170A, PRH1, NUP160, RPS26P2, MAPK1IP1L, MAD2L1, RPL5P32, RP11-355O1.7, RP5-1057J7.1, UQCC5,
UNGP1, SNAI2, AC013429.5, NDUFB11, METTL21EP, C1orf53, HSPD1P8, RP11-289K10.1, RPL5P30, CENPO, COPS5, TPRKB, RP11-762H8.2, GARIN2, FLVCR1, AC017081.1, AC017081.3, CTNNA3, ONECUT3, TERB2, RP11-366M4.1, RPS7P3, RP11-244J10.1, RP11-262D11.2, VENTX,
RPS15AP16, AARD, TMPRSS11B, EIF4A1P9, DYNLL1, KLB, TRIM59, PIPSL, C18ORF21, BAG2, MRPL13, HMGN2P11, MTCO1P24, PMS1, POLE2, RP11-543B16.1, SLC35D1, CLP1, ATP5MGP2, RP11-58A11.2, CTD-3105H18.14, LINC01347, RSBN1, TRA2A, NUP107,
RP3-468K18.5, UGT2B15, RP11-448N11.2, KCNT1, SCLT1, NUFIP1, C1orf141, LPO, CD160, HAUS3, CCDC38, HSP90AA5P, HNRNPA1L3, C8orf34, PRPF39, RPL27AP, RP11-20O24.4, TMEM14A, THOC2, AC010412.1, AC022405.1, EEF1B2P7, CENPC, ATP5PDP2, DZANK1,
WHAMMP2, SC22CB-1E7.1, EXOSC9, CHORDC1, ZNF530, SPINK9, AL023875.1, CTD-2213F21.1, RP11-341D18.6, POLR2F, EYS, RAC1P2, AP000361.2, CALM2P3, RP11-466F5.3, SDHAF2, SHOC1, TDG, PATL2, RBM4, RP11-266I3.1, ARHGAP28, OVOS2P, RP11-347J14.4, RP11-445N18.3,
RAMAC, TEFM, GAPDHP25, STAG3L2, MRPL33, AC090602.2, ZNF77, RP11-467I20.3, RAE1, RP11-591L14.1, CTC-487M23.8, CTC-444N24.9, RP4-796I17.5, TXNDC12, GON4L, STAG3L3, XRCC2, GPS2P1, RP11-492D6.3, RP11-715J22.1, RP11-745O10.4, DCP2, MRPL39, ORMDL2, LCN15
